KCTD16
Homo sapiens, miEAA, miRTarBase mature

microRNAs (17):
- hsa-miR-129-5p
- hsa-miR-205-5p
- hsa-miR-3121-5p
- hsa-miR-3124-3p
- hsa-miR-33a-5p
- hsa-miR-33b-5p
- hsa-miR-342-3p
- hsa-miR-3680-3p
- hsa-miR-377-3p
- hsa-miR-450b-5p
- hsa-miR-4643
- hsa-miR-4729
- hsa-miR-483-3p
- hsa-miR-507
- hsa-miR-557
- hsa-miR-603
- hsa-miR-6837-3p
